ZBTB5 (zinc finger and BTB domain containing 5)
Homo sapiens, ChEA3 tissue library, upper GI

Content: genes co-expressed with the factor in samples of this tissue

Co-expressed genes (300):
PAOX, MS4A4E, SH3RF2, PRKCD, RP3-405J10.5, ATP5PDP4, RP11-365D9.1, ZSWIM3, RP11-44F21.4, PCMTD1P2, STK35, DOP1B, RPS10P28, FSTL4, ALOX5, LYN, RP11-392P7.1, CELSR1, STK16, ZFYVE1, SLC6A8, NAP1L4P1, SPAG4, SOWAHB, SINHCAFP2,
WFDC2, JADE2, TM9SF3, RPL35P1, FBXL13, DSP, MAP4K1, TFCP2L1, TRIP11, NACC1, SLC22A23, RP11-678L1.1, PSD4, FGFBP1, FUT3, TMEM115, ACTR3C, DNAJC5, RP11-550C4.4, ZGPAT, CIBAR1P1, VSIG8, KREMEN1, PRR5L, AKAP1,
CASTOR2, CCDC85C, MAPDA, SCGB1A1, EWSR1, SACK1F, ALPK3, H2AC7, SPATA31H1, SUMO4, RP11-543B16.1, ENTPD7, RPEL1, KCTD9P4, IFNLR1, MAPK13, ARVCF, TCTA, MEPCE, PEX3, ERLIN2, DPH3P1, PES1, PISD, BTBD2,
RAX2, SLC2A3P1, PBX2P1, CMTM4, SKIC2, RPL7P41, RHOV, NHERF1, DENND11, RAB11FIP1, FLRT1, ACACA, KLHL3, MICALL1, ZNF502, KCTD5, RP11-557J10.3, SYNGR2, IL6STP1, ATP11B, SIDT1, AP1G1, CEP70, FOXE1, BPNT2,
SRP68, TMPRSS6, ZNF141, AC005795.1, TRIM25, HSP90B2P, SYPL2, ZNF460, SCUBE2, VDR, ZER1, DHRS12, FRG1FP, GREB1L, MBD1, F5, ZNF775, EIF4EBP2, RP11-198M15.1, ABC13-47488600E17.1, CEACAM3, AC027612.4, HNRNPMP1, ANXA11, NDST1,
TGDS, RPS6KA4, RP11-259G18.1, RP11-341D18.5, IGHV3OR16-13, SMG6, NUDT19P5, JRK, LONRF2P2, MGAT5, SYCE1, TMEM181, ZNF209P, PLXNA1, GFI1, GAPVD1, CTB-187L3.1, GTF2IP3, CTC-429P9.4, MPZL2, TMEM217, SART3, ZBTB7B, HECTD1, HCFC1,
CHN2, BHLHE40, SLC25A1P5, TMEM250, ALCAM, INSIG1, HTR7P1, FHIP1A, AC073135.8, CICP6, CTD-2370N5.3, MPP7, CH17-60O17.7, ATP11C, RGP1, TBX1, BLTP2, DAXX, MYRIP, TATDN2P2, NCLN, PTBP3, GAS2L1, RP1-47A17.1, TRAF7,
ATP5F1AP2, RP13-383K5.4, RP5-875O13.7, RP11-377D9.1, ZC3H4, FLOT2, CANX, TNK1, HMGCR, NCR3LG1, RP11-102M11.1, SLC25A25, AC004556.1, RP11-10G12.2, PCDHGA11, GTF2IRD1P1, ASAP2, UST, DOCK9, PCDH1, NBEAL2, PITPNA, ANKRD52, PCF11, ANKZF1,
HSPA9, CAB39, RPL32P3, USP54, TPSB2, MINK1, TTC13, PGAM5, PLEKHG6, H6PD, CES2, MAP3K9, CTSD, RDH12, C6orf132, SBF1, ZNF513, OAT, CUL4A, ATXN7L3, SH3BP4, KDM2A, GALNT3, H4C5, PIKFYVE,
ATP2A2, SLC7A1, PDXK, PFAS, SIRT7, PIP5K1C, PHF2, IARS2, PRR14L, HIPK2, INSL3, B3GNT3, ADGRG1, IGKV1-9, C2CD4B, GPRC5C, LLGL1, CDK9, ZBTB7C, GCN1, SOCS4, LMTK2, SKP1P1, NIPAL1, ZMYND19,
SGPP2, SORL1, RPS3AP30, SSTR1, NADK, HS6ST1, CIMAP2, H2AC11, AQP4, EFCAB14, NMNAT1P1, TMEM45B, ESRP1, KIF1C, TACSTD2, ABHD17C, DAB2IP, RP11-326E7.1, NECTIN1, MIGA2, SEMA4D, RP11-93K22.1, TTC27, DUOXA2, TTLL12,
TPSAB1, RAB3D, ELF4, KLF13, RP11-152F13.13, PCYT1A, B3GNT2, TNFRSF17, AC004951.5, SEMA3F, ZFP41, RXRA, CNOT1, UNC13B, SEMA4B, EIF4G2, PTPN13, TP53INP2, ARHGAP35, FBRS, KLHL25, PROCA1, FOSL2, UPF1, UQCRFS1P1
